# embryonic maxillary segment

Organism: Drosophila melanogaster
Source: FlyBase phenotype annotations (phenotypic class, or the anatomical structure affected)

Any maxillary segment of the embryo.

Genes whose perturbation gives this phenotype (14):
- N (Notch): N<3> PMID:28305500
- mam (mastermind): mam<5> PMID:28305500
- opa (odd paired): opa<1> PMID:10978284
- ftz (fushi tarazu): ftz<11> PMID:10978284
- mod (modulo): mod<L6> PMID:7813788; mod<L8> PMID:7813788
- gcm (glial cells missing): gcm<N7-4> PMID:19282966
- bowl (brother of odd with entrails limited): bowl<3> PMID:8670819; bowl<1> PMID:8670819; bowl<2> PMID:8670819; 3 more
- exu (exuperantia): exu<1>
- apt (apontic): apt<03041> PMID:19282966
- odd (odd skipped): odd<5> PMID:10978284
- esc (extra sexcombs): esc<unspecified> PMID:6631324
- run (runt): run<E9> PMID:10978284
- Dfd (Deformed): Dfd<16> PMID:19282966; Dfd<unspecified> PMID:12202035
- Ubx (Ultrabithorax): Ubx<hs.PG> (heat sensitive) PMID:1970762

Identifier: FBbt:00000164
Synonyms: maxillary lobe
Parent terms: is a maxillary segment; is a embryonic gnathal segment
